Organism: Homo sapiens
Source: MSigDB 2026.2.Hs, GO biological process

Members (186):
ABL1, ABRAXAS1, ACER2, ANKRD1, ATF2, ATM, ATR, ATRIP, ATRX, BABAM1, BABAM2, BARD1, BATF, BCL3, BID, BLM, BRCA1, BRCA2, BRCC3, BRD4, BRIP1, BRSK1, CASP2, CASP9, CCAR2,
CCND1, CD44, CD74, CDC14B, CDC5L, CDC7, CDK1, CDK2, CDK5RAP3, CDKN1A, CDKN1B, CDKN2A, CEP63, CHEK1, CHEK2, CLOCK, CLSPN, COPS3, CRADD, CRY1, CUL1, DBF4, DDX5, DGKZ, DONSON,
DOT1L, DTL, DTX3L, DYRK1A, DYRK3, E2F1, E2F7, EEF1E1, EIF2AK4, EME1, EME2, ERCC6, ETAA1, FANCD2, FBXO31, FBXO4, FBXO6, FEM1B, FOXM1, FOXN3, FZR1, GADD45A, GML, GNB1L, GRB2,
GTSE1, H2AX, HIC1, HINFP, HIPK2, HUS1, HUS1B, IER3, ING4, INTS7, KAT5, KDM1A, KMT5A, LYN, MAD2L2, MAP2K6, MAP3K20, MAP3K7, MAPK12, MAPK14, MAPK3, MARCHF7, MBTPS1, MDC1, MDM2,
MDM4, MIF, MRE11, MRNIP, MSX1, MUC1, MUS81, MYO6, NBN, NDRG1, NEK1, NEK11, NOP53, PARP9, PAXIP1, PIDD1, PLA2R1, PLK1, PLK2, PLK3, PMAIP1, PML, PPP1R10, PPP2R5C, PRAP1,
PRKDC, PRPF19, PSMD10, PTTG1IP, PYHIN1, RAD1, RAD17, RAD51, RAD9A, RAD9B, RBM38, RBX1, RFWD3, RHNO1, RINT1, RNF8, RPA2, RPA4, RPL26, RPS27L, RPS6KA6, SDE2, SESN2, SIRT1, SKP1,
SMYD2, SNAI1, SNAI2, SOX4, SP100, SPRED1, SPRED2, STK38, TAOK1, TAOK2, TAOK3, TELO2, TFAP4, TICRR, TIMELESS, TIPIN, TIPRL, TOPBP1, TP53, TP53BP1, TRIAP1, TRIM39, TSNAX, TTI1, TTI2,
TWIST1, UFL1, UIMC1, USP10, USP28, WAC, WDR76, WNT1, YJU2, ZNF385A, ZNHIT1

Set: GOBP_SIGNAL_TRANSDUCTION_IN_RESPONSE_TO_DNA_DAMAGE
signal transduction in response to DNA damage
Exact source: GO:0042770
